Organism: Caenorhabditis elegans
Source: Gene Ontology annotations
Aspect: biological process
Evidence codes: IBA biological aspect of ancestor

Genes annotated directly (1):
- rpb-9 (DNA-directed RNA polymerase II subunit rpb-9): involved in, IBA

GO term: maintenance of transcriptional fidelity during transcription elongation by RNA polymerase II
Suppression of the occurrence of transcriptional errors, such as substitutions and/or insertions of nucleotides that do not correctly match the template base, during the process of transcription elongation from an RNA polymerase II promoter.
Identifier: GO:0001193
Synonyms: maintenance of transcriptional fidelity during DNA-dependent transcription elongation from RNA polymerase II promoter; maintenance of transcriptional fidelity during DNA-templated transcription elongation from RNA polymerase II promoter
Parent terms: is a maintenance of transcriptional fidelity during transcription elongation; part of transcription elongation by RNA polymerase II
